Organism: Rattus norvegicus
Source: Gene Ontology annotations
Aspect: molecular function
Evidence codes: IEA electronic annotation

Genes annotated directly: enables, IEA (4):
- Atp13a2 (ATPase cation transporting 13A2)
- Atp13a3 (ATPase 13A3)
- Atp13a5 (ATPase 13A5)
- Atp13a4 (ATPase 13A4)

Further genes annotated to more specific terms (24):
Atp7a, Atp2a3, Atp1b2, Atp2a1, Myh9, Atp2c2, Atp2b2, Atp1a2, Atp7b, Atp1a1, Atp1b3, AABR07005775.1, Atp1a4, Atp4a, Atp1a3, Atp12a, Anxa5, Atp2b1, Tmem94, Atp2a2, Atp2b4, Atp1b1, Atp2c1, Atp2b3

GO term: P-type ion transporter activity
Enables the transfer of a solute or solutes from one side of a membrane to the other according to the reaction: ATP + H2O = ADP + phosphate, to directly drive the transport of ions across a membrane. The reaction is characterized by the transient formation of a high-energy aspartyl-phosphoryl-enzyme intermediate.
Identifier: GO:0015662
Synonyms: ATPase activity, coupled to transmembrane movement of ions, phosphorylative mechanism; P-type ATPase activity
Parent terms: is a P-type transmembrane transporter activity
Child terms with annotated genes: P-type calcium transporter activity (11); P-type proton-exporting transporter activity (2); P-type sodium transporter activity (9); P-type potassium transmembrane transporter activity (10); P-type magnesium transporter activity (1); P-type monovalent copper transporter activity (2); P-type manganese transporter activity (2)
